# response to Gram-positive bacterium

Organism: Rattus norvegicus
Source: Gene Ontology annotations
Aspect: biological process
Evidence codes: IEA electronic annotation; IEP expression pattern; ISO sequence orthology

Any process that results in a change in state or activity of a cell or an organism (in terms of movement, secretion, enzyme production, gene expression, etc.) as a result of a stimulus from a Gram-positive bacterium.

Genes annotated directly (13):
- Ap3b1 (adaptor related protein complex 3 subunit beta 1): involved in, ISO
- Fosl2 (FOS like 2, AP-1 transcription factor subunit): acts upstream of or within, ISO
- Il27 (interleukin 27): involved in, IEP PMID:16288719
- Cdh1 (cadherin 1): involved in, IEP PMID:20501441
- Mir146a (microRNA 146a): involved in, IEP PMID:26155141
- Enpp1 (ectonucleotide pyrophosphatase/phosphodiesterase 1): involved in, ISO
- Ocln (occludin): involved in, IEP PMID:20501441
- Nfkbiz (NFKB inhibitor zeta): involved in, IEA; ISO
- Il6 (interleukin 6): involved in, IEP PMID:20501441
- Muc2 (mucin 2, oligomeric mucus/gel-forming): involved in, IEP PMID:20501441
- Muc19 (mucin 19, oligomeric): acts upstream of or within, ISO
- Cldn3 (claudin 3): involved in, IEP PMID:20501441
- Itgam (integrin subunit alpha M): involved in, IEP PMID:9151199

Identifier: GO:0140459
Parent terms: is a response to bacterium
